Organism: Mus musculus
Source: CellMarker 2.0
Tissue: Blood
Condition: Non-small Cell Lung Cancer

Marker genes (14):
- Brca1 (breast cancer 1, early onset): experiment (PMID 35279152)
- Brca2 (breast cancer 2, early onset): experiment (PMID 35279152)
- C11orf49: experiment (PMID 35279152)
- C12orf75: experiment (PMID 35279152)
- C21ORF58: experiment (PMID 35279152)
- Cd47 (CD47 antigen (Rh-related antigen, integrin-associated signal transducer)): experiment (PMID 35279152)
- Cdh1 (cadherin 1): experiment (PMID 35279152)
- Efhc1 (EF-hand domain (C-terminal) containing 1): experiment (PMID 35279152)
- Nuf2 (NUF2, NDC80 kinetochore complex component): experiment (PMID 35279152)
- Ptpn13 (protein tyrosine phosphatase, non-receptor type 13): experiment (PMID 35279152)
- Rad51c (RAD51 paralog C): experiment (PMID 35279152)
- Smyd3 (SET and MYND domain containing 3): experiment (PMID 35279152)
- Stk33 (serine/threonine kinase 33): experiment (PMID 35279152)
- Tpd52 (tumor protein D52): experiment (PMID 35279152)

Cell type: General epithelial cell, Blood, Non-small Cell Lung Cancer
Papers: Tumorigenic circulating tumor cells from xenograft mouse models of non-metastatic NSCLC patients reveal distinct single cell heterogeneity and drug responses. Molecular cancer 2022 (PMID 35279152)
